Organism: Aspergillus nidulans FGSC A4
Source: Gene Ontology annotations
Aspect: cellular component
Evidence codes: IEA electronic annotation; IGI genetic interaction; ISO sequence orthology

Genes annotated directly (3):
- benA: part of, IEA; ISO PMID:2959591
- tubA: part of, IGI with AspGD:ASPL0000060381 PMID:378391
- tubC: part of, ISO PMID:2959591

GO term: tubulin complex
A heterodimer of tubulins alpha and beta that constitutes the protomer for microtubule assembly.
Identifier: GO:0045298
Parent terms: is a protein-containing complex; part of cytoskeleton
